Transcription factor: ZNF395 (zinc finger protein 395)
Species: Homo sapiens
Database: ChEA3 tissue library, endocrine glands
Content: genes co-expressed with the factor in samples of this tissue

Co-expressed genes (300):
MAST4 KLRK1 CHMP4B RP11-462B18.1 RP11-43P5.1 RP11-680E19.1 TTC17 UBTFL11 PLD5 DDX4 DPPA3 HMGN1P14 EEF1A1P31 STK31 LYPD4 HNF4A MOGAT3 CYP2C19 SCGB2A2 AC073055.2 CPAP B3GAT2 SEPTIN12 MYOG AC008686.1
WIPF3 KCNJ15 LPIN3 ARHGEF26 RP11-312J18.5 RBFOX3 ARHGAP42P5 TCL1B RPL12P13 SPATA4 PRCP ESRRB DIS3L SENP7 FZD7 PDCD4 GPR83 TEX11 C3orf18 MARCHF6 TUBB8 BACH2 ZNF318 PKP2 PRRG3
PCDHGA10 RNF122 LRRC4C LAMB4 SPEF2 DNAH3 RP11-257K9.8 RPGRIP1 CPEB1 KNL1 PTCH1 TCL1A AC000367.1 DAW1 C22orf46P RLN2 CAMK2B GCNT4 MYADML ACSM6 PCDHB5 RPL23AP15 RASGEF1B B4GAT1 DNAJB5P1
ITPRIPL1 AC005086.2 MACC1 LMOD3 DBNDD1 SLC2A4 H2AC1 PAX5 DDX50 BUB3P1 IL10 MTND4P6 SLC25A48 EYA1 NOX4 LIPH CADM2 SMC1B PRAME FGF23 ZNF354C LUZP4 TBX6 VAV1 MAEL
GPR85 MTMR8 KHDC3L SUSD5 RP3-499B10.3 FBXL17 HIF3A RUNX3 FAABTP CNKSR2 SPATA22 TMEM109 SSR1 ENSAP1 GNMT CXorf58 PCDHB17P RP11-560B16.5 OR8B6P HMGA1P3 RP1-34L19.1 OR13C3 GARIN1B HERC2P7 ST8SIA1
RP11-467L19.8 DRC7 MGAT4EP FHP1 PAX3 SCN11A SPO11 RPS3AP1 VSX2 DRGX RPRD2 RP11-113I24.1 RP11-603B24.1 PRG4 RP3-514P16.1 RP11-366M4.17 HORMAD2 SYNGR4 RPS24P17 RP11-123M21.2 TADA2A HNRNPA3P12 OR3A1 RNF168 RP11-138H8.4
SLC8A3 FZD5 DDX50P2 TPM4P1 BUB1B RPL12P34 RP11-1072N2.2 HSPD1P11 RP13-580B18.2 AC098831.4 OR8B7P PEX11A GPR35 APOOL RP11-694O4.1 ACTG1P19 GRIN2A AL592183.1 CYLC2 OTC BUB1 GABARAPL3 C10orf67 RPL23AP28 DNAJC5G
RPS24P13 TP73 NOG RPL23AP62 GMFB CFAP210 TNNI3K DNMT3L KCNJ2 RP11-290O12.1 RPS15AP12 AC104389.2 RP5-1107A17.2 CELF4 LYRM1 RP13-492C18.2 ANK3 RIGI RP11-266L9.1 HTATSF1P1 TCP11 RANP4 RP11-6B6.3 TPI1P1 RP11-295H24.3
CNOT6L CCR6 KCNH6 TMEM144 GALK2 CDH19 RPSAP18 TMBIM4 RP11-324H7.1 RP11-29O13.1 CD300E SLC22A3 IFT88 TNFRSF19 RHEBL1 NCALD RPS4XP9 REEP1 AC115617.2 RP11-349N19.2 RP3-399J4.2 RP11-65N13.6 AK9 FAUP2 NPM1P35
RPL6P25 RAB11FIP1 GRIN3B ANP32BP3 CFAP410 COG7 CFAP251 AC108039.1 SINHCAFP3 DCAF17 IL12B VRK3 AL360294.1 DNAJC28 EGLN3 ADAMTS4 RP11-149F8.3 FHIT RP11-277P12.6 AL928654.7 FAM124A IL1RAPL1 SENP2 AL353898.1 FH
CACNG2 HS3ST3B1 C10orf95 RPS6P21 HOXD10 UBTFL9 RP11-129B9.1 GRM3 LPAR3 CCDC28A-AS1 BAP1 TPM3P9 RBM20 RPS6KA6 RBM8B AMFR FAM107A AIPL1 USP9YP3 SCYL3 RPS6KL1 BMPR1B DDX43 HORMAD1 PRR16
SRGAP1 SPIB PXDNL RP11-567M21.3 RP11-617J18.1 TTL MIXL1 SALL4 LLNLF-187D8.1 KAT7 RP11-177B4.1 FGF8 TNFSF13B SUGT1P2 BTN3A2 DPEP3 ZDHHC22 ZBTB8A RAD51AP2 VLDLR RP13-93L13.2 FAM162B SRGAP2B PLEKHA3 FPGT-TNNI3K
